# Cerebellar hypoplasia-intellectual disability-congenital microcephaly-dystonia-anemia-growth retardation syndrome

Organism: Homo sapiens
Source: Orphanet rare diseases and associated genes

A rare multiple congenital anomalies/dysmorphic syndrome characterized by central nervous system abnormalities (particularly cerebellar hypoplasia), congenital microcephaly, intellectual disability, severe neurodevelopmental delay, growth impairment,dystonia, eye abnormalities (particularly cataract whereas retinal dystrophy and Leber congenital amaurosis are also reported) and congenital dyserythropoietic anemia. Additional clinical features may include other structural brain abnormalities (such as cerebral atrophy, basal ganglia atrophy, brainstem hypoplasia), feeding difficulties, sleep disturbances, hepatomegaly, and sensorineural deafness.

Associated genes (1):
- VPS4A (vacuolar protein sorting 4 homolog A): disease-causing germline mutation(s) (loss of function), PMID:33186545

Identifier: ORPHA:603448
Parent terms: is a Other syndrome with a central nervous system malformation as a major feature; is a Multiple congenital anomalies/dysmorphic syndrome-intellectual disability; is a Genetic syndrome with a central nervous system malformation as a major feature; is a Genetic multiple congenital anomalies/dysmorphic syndrome-intellectual disability
